Organism: Homo sapiens
Source: DisGeNET, all sources
Class: Disease or Syndrome

Score 0.3 or more (1):
- TBX3 (T-box transcription factor 3)

Score below 0.1, mostly text-mined (7):
CDKN2A, TBX1, HLA-DQB1, TBX5, TP63, SYNM, MIR17HG

Disease: Ulnar-mammary syndrome
UMLS: C1866994
